# transmedullary Y neuron TmY13

Organism: Drosophila melanogaster
Source: Alliance of Genome Resources curated wild-type expression

Transmedullary Y wide-field neuron that terminates in lobula layers 4 and 5 and lobula plate layers 1-3. It displays fine arborizations in medulla layers M3-M4 and M8.

Genes expressed here (2):
- DIP-eta (Dpr-interacting protein eta): (adult stage, in situ reporter) PMID:30467080
- DIP-epsilon (Dpr-interacting protein epsilon): (adult stage, in situ reporter) PMID:30467080

Identifier: FBbt:00111287
Synonyms: TmY13
Parent terms: is a transmedullary Y neuron; is a optic lobe wide-field columnar neuron
